Organism: Homo sapiens
Source: Harmonizome dataset WikiPathways Pathways 2024
Set type: pathway
Association: protein-pathway associations from curated pathways
Measurement: association by literature curation

Genes (54):
- STAT3 (signal transducer and activator of transcription 3)
- THBS1 (thrombospondin 1)
- STAT1 (signal transducer and activator of transcription 1)
- SKIL (SKI like proto-oncogene)
- CTNNB1 (catenin beta 1)
- WNT1 (Wnt family member 1)
- LIF (LIF interleukin 6 family cytokine)
- SMAD6 (SMAD family member 6)
- HRAS (HRas proto-oncogene, GTPase)
- SMAD9 (SMAD family member 9)
- SMAD4 (SMAD family member 4)
- JUN (Jun proto-oncogene, AP-1 transcription factor subunit)
- BMP4 (bone morphogenetic protein 4)
- FST (follistatin)
- TGFB1 (transforming growth factor beta 1)
- JAK1 (Janus kinase 1)
- TGFBR3 (transforming growth factor beta receptor 3)
- NOG (noggin)
- SPP1 (secreted phosphoprotein 1)
- SMAD2 (SMAD family member 2)
- TGFBR1 (transforming growth factor beta receptor 1)
- SMAD7 (SMAD family member 7)
- RUNX3 (RUNX family transcription factor 3)
- LEFTY1 (left-right determination factor 1)
- SMAD5 (SMAD family member 5)
- MAPK3 (mitogen-activated protein kinase 3)
- EP300 (EP300 lysine acetyltransferase)
- LEF1 (lymphoid enhancer binding factor 1)
- FOS (Fos proto-oncogene, AP-1 transcription factor subunit)
- MAPK9 (mitogen-activated protein kinase 9)
- TFE3 (transcription factor binding to IGHM enhancer 3)
- TGFBR2 (transforming growth factor beta receptor 2)
- TGIF1 (TGFB induced factor homeobox 1)
- SMAD3 (SMAD family member 3)
- ZEB2 (zinc finger E-box binding homeobox 2)
- CREBBP (CREB binding lysine acetyltransferase)
- ZFYVE9 (zinc finger FYVE-type containing 9)
- EGF (epidermal growth factor)
- BAMBI (BMP and activin membrane bound inhibitor)
- SERPINE1 (serpin family E member 1)
- SMAD1 (SMAD family member 1)
- RUNX2 (RUNX family transcription factor 2)
- ITGB6 (integrin subunit beta 6)
- LEFTY2 (left-right determination factor 2)
- SKI (SKI proto-oncogene)
- IFNG (interferon gamma)
- FOXH1 (forkhead box H1)
- TNF (tumor necrosis factor)
- FKBP1A (FKBP prolyl isomerase 1A)
- LTBP1 (latent transforming growth factor beta binding protein 1)
- ENG (endoglin)
- INHBA (inhibin subunit beta A)
- NFKB1 (nuclear factor kappa B subunit 1)
- ZNF423 (zinc finger protein 423)

Gene set: TGF beta receptor signaling
Link: https://www.wikipathways.org/pathways/WP560.html
